Gene set: PMC7300082-41598 2020 66556 MOESM11 ESM.xlsx-Supplementary Table 10-STAT5A STAT5A
Species: Homo sapiens
Database: Enrichr library Rummagene transcription factors
Study: PMC7300082
Set type: gene sets mined from supplementary tables of open-access papers
Resource: https://rummagene.com/

Genes (30):
XRCC3, GPR3, TPD52L1, RRP9, NHP2, CDR2, PIM1, DNAJA1, COPA, TUBB2B, MPZL2, FXN, TIMP2, NOL3, ONECUT1, EIF3D, SLC25A1, SUN5, GABBR2, PDHA1, SPINT3, ACOX1, PPP4R2, SS18, RHOH,
STAG1, SDHC, CDH13, BMP1, AXL
